Compound: NVP-TAE684
Species: Homo sapiens
Database: DSigDB
Evidence: ChEMBL activity

Targets (1):
- LRRK2 (leucine rich repeat kinase 2)
